Organism: Aspergillus nidulans FGSC A4
Source: Gene Ontology annotations
Aspect: molecular function
Evidence codes: IDA direct assay; IEA electronic annotation

Genes annotated directly (1):
- tdiD: enables, IDA (part of terrequinone A biosynthetic process; has input L-tryptophan; has output 3-(indol-3-yl)pyruvate) PMID:17704773; IEA

GO term: L-tryptophan:phenylpyruvate transaminase activity
Catalysis of the reaction: 3-phenylpyruvate + L-tryptophan = indole-3-pyruvate + L-phenylalanine.
Identifier: GO:0047299
Synonyms: tryptophan-phenylpyruvate aminotransferase activity; tryptophan-phenylpyruvate transaminase activity
Parent terms: is a amino acid transaminase activity
